Disease: Alcohol Related Birth Defect
Species: Homo sapiens
Database: DisGeNET, all sources
UMLS: C3146244
Class: Disease or Syndrome

Score 0.3 or more (6):
ANK3, CAT, NOS1, NTRK2, RPS6KA1, BPIFA1

Score below 0.1, mostly text-mined (2):
ADH1B, AKR1A1
